Organism: Mus musculus
Source: Mouse Genome Informatics, Mammalian Phenotype annotations of single-gene genotypes

Genes whose perturbation gives this phenotype (8):
- Ilrun (inflammation and lipid regulator with UBA-like and NBR1-like domains): Ilrun<tm1a(KOMP)Wtsi>/Ilrun<tm1a(KOMP)Wtsi> PMID:32912065
- Cyth3 (cytohesin 3): Cyth3<tm2a(KOMP)Wtsi>/Cyth3<tm2a(KOMP)Wtsi> PMID:30837656
- Akr1b8 (aldo-keto reductase family 1, member B8): Akr1b8<tm1Dgen>/Akr1b8<tm1Dgen> PMID:25538260
- Gm16364 (predicted gene 16364): Gm16364<tm2Zhaoy>/Gm16364<tm2Zhaoy> PMID:34750570
- Mirc13: Mirc13<tm1.1Mtm>/Mirc13<tm1.1Mtm> PMID:29093267
- Ccdc92 (coiled-coil domain containing 92): Ccdc92<tm1a(KOMP)Mbp>/Ccdc92<tm1a(KOMP)Mbp> PMID:36594018
- Acsl6 (acyl-CoA synthetase long-chain family member 6): Acsl6<tm1.1Jeme>/Acsl6<tm1.1Jeme> PMID:30401738
- Sar1b (secretion associated Ras related GTPase 1B): Sar1b<em1Emle>/Sar1b<+> PMID:33964306; Sar1b<em2Emle>/Sar1b<+> PMID:33964306

Phenotype: decreased lipogenesis
any anomaly in the chemical reactions and pathways resulting in the formation of lipids that results in decreased formation of lipids
Identifier: MP:0020868
Synonyms: decreased lipid anabolism; decreased lipid biosynthesis; decreased lipid formation; decreased lipid synthesis; reduced lipogenesis
Parent terms: is a abnormal lipogenesis
